Phenotype: susceptible to lectin
Species: Caenorhabditis elegans
Database: WormBase phenotype annotations
Description: Exposure to lectin results in altered behavior, growth, or development of the animal compared to controls.
Identifier: WBPhenotype:0002036
Parent terms: is a lectin response variant

Genes whose perturbation gives this phenotype (2):
- bre-2 (Beta-1,3-galactosyltransferase bre-2;Hexosyltransferase): (allele) WBPaper00039883
- bre-1 (GDP-mannose 4,6 dehydratase 1): (allele) WBPaper00039883
